Organism: Bos taurus
Source: Gene Ontology annotations
Aspect: cellular component
Evidence codes: IBA biological aspect of ancestor; IEA electronic annotation; ISS sequence or structural similarity

Genes annotated directly (2):
- DNTTIP1 (deoxynucleotidyltransferase terminal interacting protein 1): part of, ISS
- HINT1 (histidine triad nucleotide binding protein 1): part of, ISS

Genes annotated directly: part of, IBA (7):
G3N223, HDAC4, HDAC8, MIDEAS, RCOR2, SAP30L, TRERF1

Genes annotated directly: part of, IEA (16):
- HR (HR lysine demethylase and nuclear receptor corepressor)
- NRIP1 (nuclear receptor interacting protein 1)
- MBD3 (methyl-CpG binding domain protein 3)
- SIN3A (SIN3 transcription regulator family member A)
- MBD2 (methyl-CpG binding domain protein 2)
- RBBP4 (RB binding protein 4, chromatin remodeling factor)
- HDAC1
- HDAC10
- MIER1 (MIER1 transcriptional regulator)
- HDAC6
- KDM3A (lysine demethylase 3A)
- RERE (arginine-glutamic acid dipeptide repeats)
- KDM3B (lysine demethylase 3B)
- ZNF217 (zinc finger protein 217)
- NCOR1 (nuclear receptor corepressor 1)
- HDAC2

Genes annotated directly: part of, IBA; IEA (4):
- SAP30 (Sin3A associated protein 30)
- PHF21A (PHD finger protein 21A)
- ZNF541 (zinc finger protein 541)
- HDAC3

Further genes annotated to more specific terms (26):
- RUVBL2 (RuvB like AAA ATPase 2)
- ING3 (inhibitor of growth family member 3)
- ING1 (inhibitor of growth family member 1)
- GATAD2A (GATA zinc finger domain containing 2A)
- LOC101906569 (breast cancer metastasis-suppressor 1-like protein)
- SETD5 (SET domain containing 5)
- RBBP7 (RB binding protein 7, chromatin remodeling factor)
- PHF12 (PHD finger protein 12)
- SUDS3 (SDS3 homolog, SIN3A corepressor complex component)
- MTA1 (metastasis associated 1)
- VPS72 (vacuolar protein sorting 72 homolog)
- BRMS1 (BRMS1 transcriptional repressor and anoikis regulator)
- ZNHIT1 (zinc finger HIT-type containing 1)
- ING2 (inhibitor of growth family member 2)
- MTA3 (metastasis associated 1 family member 3)
- CHD4 (chromodomain helicase DNA binding protein 4)
- KAT5 (lysine acetyltransferase 5)
- CDK2AP2 (cyclin dependent kinase 2 associated protein 2)
- BRMS1L (BRMS1 like transcriptional repressor)
- RUVBL1 (RuvB like AAA ATPase 1)
- CFDP1 (chromatin remodeling protein CFDP1)
- CHD5 (chromodomain helicase DNA binding protein 5)
- SRCAP (Snf2 related CREBBP activator protein)
- CHD3 (chromodomain helicase DNA binding protein 3)
- KMT2E (lysine methyltransferase 2E (inactive))
- SIN3B (SIN3 transcription regulator family member B)

GO term: histone deacetylase complex
A protein complex that possesses histone deacetylase activity.
Identifier: GO:0000118
Synonyms: HDAC complex
Parent terms: is a nuclear protein-containing complex; is a catalytic complex; part of nucleoplasm
Child terms with annotated genes: Swr1 complex (8); NuRD complex (13); Set3 complex (2); Rpd3L-Expanded complex (2); Sin3-type complex (11)
